Set: SCC4 (part 2 of 2)
Species: Homo sapiens
Database: Harmonizome dataset CCLE Cell Line Gene CNV Profiles
Description: Human squamous cell carcinoma cell line; established from the squamous cell carcinoma of the tongue from a 55-year-old man after radio- and chemotherapy in 1980. (BRENDA Tissue and Enzyme Source Ontology, BTO_0003775)
Set type: cell line
Association: gene-cell line associations by copy number variation of gene across cell lines
Measurement: copy number variation by microarray

High copy number, continued:
DAP, GPHA2, LOC285692, PPP2R5B, CMBL, EHD1, RAB33A, ZNF280C, SASH3, SLC25A14, DCAF12L1, PRR32, XIAP, LRRC14B, CCDC127, PLEKHG4B, SEMA5A, LINC01019, MIR4277, NDUFS6, MRPL36, SDHA, FADD, MIR548K, PPFIA1,
PDCD6, SNX15, ARL2-SNX15, SAC3D1, BATF2, LIPT2, CPA6, MAJIN, ATG2A, FBXW10B, BCORL1, ELF4, ZDHHC9, XPNPEP2, AIFM1, GPR119, RBMX2, DCAF12L2, THOC2, AHRR, SLC9A3-OT1, MIR4456, EXOC3-AS1, EXOC3, SLC9A3,
MIR3664, ANO1, KRT16P2, NAALADL1, GNG2, KCNE3, SNX29, UTP14A, FHL1, MMGT1, SLC9A6, TPBGL, TM7SF2, MRPL49, ZNHIT2, FAU, CDCA5, VPS51, ZFPL1, CATSPERH, HBZ, MIR4696, POLD3, OCM2, PGM2L1,
LOC728613, CBY3, LINC00298, NEU3, SYVN1, MAP7D3, ADGRG4, ARRB1, MIR326, CHRDL2, SDHAP3, FGF4, LPCAT1, FGF3, OR2AT4, MUC20, VGLL1, EMSY, LRRC32, XRRA1, RNF169, ZIC3, MIR4457, CLPTM1L, CEP72,
PYDC2, GMNC, SLC6A3, PTGER4, SPCS2, SPDYC, XXYLT1, CAPN1, WNT11, SLCO2B1, LOC283214, GPR101, LINC00892, ARHGEF6, BRS3, CD40LG, MIR934, HTATSF1, SNORD15B, SNORD15A, KLHL35, RPS3, MROH2B, TTC33, UTS2B,
RPL37, LOC100506548, SNORD72, CARD6, PRKAA1, MIS18BP1, B3GNT6, OMP, CAPN5, RIMOC1, FBXO4, SLC45A2, RXFP3, LSG1, FAM43A, HMGCS1, CCL28, LOC340113, TARS1, PURPL, NPR3, DGKG, SUB1, OSTN, THAP12,
TRA2B, TRIP13, SNORD127, SERPINH1, FKBP3, MOGAT2, MAP6, CT45A6, GDPD5, FANCM

Low copy number (1449):
NSRP1, PYY2, DHRS13, UTS2R, TEX19, CCL11, CCL13, MIR4732, SARM1, TP53I13, SEBOX, FAM222B, POLDIP2, MIR423, LOC100132215, FSTL4, ERAL1, NOS2, TTN-AS1, OTX1, GIT1, OGFOD3, FLOT2, SPACA3, PIPOX,
RNF135, LGALS9, CORO6, MIR451B, CSNK1D, MIR4723, TNFAIP1, MIR3184, SLC16A3, TTN, CCL2, CCL1, CCL7, CCL8, PPY2P, SLC46A1, VTN, SLC6A4, CD7, MIR451A, MIR144, GOSR1, BLMH, SECTM1, LYRM9,
TMEM98, TMEM97, IFT20, AASS, ACP1, AA06, ABHD15, UBE2E2, VMA12, KRT18P55, TMIGD1, PHF12, DBIL5P2, TMEM18, LINC01115, ALKAL2, MIR632, C17orf75, ARGFXP2, ZNF207, RHOT1, PSMD11, CDK5R1, SH3GL1P1, LRRC37B,
SUZ12, EHBP1, EFCAB5, MIR4733, UTP6, COPRS, TBC1D29P, TEFM, DPRXP4, ADAP2, CRLF3, FAM110C, FN3K, FN3KRP, WDR45B, FAM153B, NLK, SH3YL1, FOXK2, CRYBA1, MYO18A, MIR4522, FASN, MIR548AN, CPD,
ANKRD13B, GRM8, ERC2, WSB1, OLFM1, ASIC2, MYO1D, WDPCP, ATAD5, ZNF750, TBCD, RAB40B, SEZ6, LCE1E, GALR1, LCE1D, NUFIP2, NARF, PIR, TBC1D3P5, MIR4724, MIR4523, MIR193A, MIR4725, MIR365B,
METRNL, SH3GL1P2, LRRC37BP1, QTGAL, BMAL1, TMLHE, DCAF6, HEXD, CYBC1, CCDC57, SSH2, PIR-FIGF, RHBDL3, FGF7P3, PLXNA4, TEC, ALG1L2, PCDH11X, TAOK1, KSR1, OTOA, FGGY, SUZ12P1, RAB11FIP4, FRMPD2,
UTRN, NR3C2, MIR554, CGN, TIPE2, TNFAIP8L2-SCNM1, SEMA6C, VPS72, RFX5, ZNF687, PI4KB, SCNM1, LYSMD1, TMOD4, PSMD4, PIP5K1A, EYS, ADAMTS9, SELENBP1, ANXA9, CDC42SE1, BNIPL, C1orf56, MLLT11, MINDY1,
GABPB2, RIMBP2, SUCLG2, NBPF10, RPTN, S100A10, TCHHL1, S100A11, C2CD4D, THEM5, THEM4, LOC100132111, LINGO4, RIIAD1, OAZ3, CELF3, POGZ, OTUD7B, MTMR11, SF3B4, SV2A, BOLA1, H2BC21, H2AC21, H2AC20,
PLEKHO1, PRPF3, MCL1, ECM1, ADAMTSL4, FALEC, MIR4257, CTSS, ENSA, CTSK, GOLPH3L, TARS2, JPH2, MROH5, H3C13, FCGR1A, CERS2, FAM161A, CCT4, LTAP1, CFAP141, MIR190B, RPS27, SLC39A1, RAB13,
JTB, CRTC2, CREB3L4, DLGAP1, FLG, TCHH, TUFT1, MRPL9, RSRC1, SFMBT1, SEC22B, LOC646268, CD1A, HDGF, PRCC, CD1C, CRABP2, MRPL24, METTL25B, ISG20L2, INSRR, SH2D2A, ETV3L, ETV3, CYCSP52,
FCRL4, NOTCH2NLA, GPHRB, GJA8, CIART, C1orf54, ANP32E, CA14, APH1A, RPRD2, HORMAD1, MIR5192, BTNL8, PDIA3P1, PRKAB2, CYP1B1-AS1, HYDIN2, SETDB1, OMG, PRUNE1, EVI2B, EVI2A, MIR3186, CHD1L, SNORA70B,
AHSA2P, MIR4740, HAX1, CHTOP, S100A13, S100A14, S100A16, S100A1, ILF2, S100A5, S100A4, S100A6, S100A3, S100A2, NPR1, IL6R, DENND4B, TPM3, SLC27A3, GATAD2B, MOB4, MARS2, RFTN2, NES, BCAN,
BTNL3, GGA3, MRPS7, LOC100287042, MIF4GD, SLC25A19, H2BC20P, HRNR, CRNN, FLG2, TDRKH, PSMB4, SLC44A5, LCE2D, LCE3A, ACP6, FCRL5, CD1B, ARHGEF11, MIR765, LRRC71, OR10K2, FCRL1, FCRL2, FCRL3,
CD5L, VPS45, SPRR2G, SPRR2F, SPRR2C, LELP1, PRR9, MIR5087, TMEM17, B3GNT2, ORMDL1, ASNSD1, NEMP2, INPP1, COL3A1, PMS1, SLC40A1, MSTN, HIBCH, MIR3606, MIR1245A, MIR1245B, MFSD6, DIRC1, MIR3129,
COL5A2, TMEM105, FAAP100, LINC00482, FMO5, PEX11B, RBM8A, GNRHR2, HJV, ITGA10, TXNIP, POLR3GL, ANKRD34A, LIX1L, XPO1, DEMA1, LOC339803, SANBR, PEX13, LORICRIN, PGLYRP3, S100A7, S100A7P3, S100A7A, PGLYRP4,
S100A8, AQP10, ATP8B2, UBAP2L, S100A12, NUP210L, HSPD1, HSPE1-MOB4, HSPE1, COQ10B, SF3B1, BAHCC1, BGLAP, HAPLN2, TTC24, NAXE, GPATCH4, MIR9-1HG, MIR9-1, VHLL, SMG5, GLMP, TMEM79, TSACC, PAQR6,
RHBG, MIR636, JMJD6, METTL23, SRSF2, ST6GALNAC1, ST6GALNAC2, EIF4A3, CBX4, NUP85, SUMO2, CCDC40, NT5C, ARMC7, TSEN54, CASKIN2, TMEM94, MIR3678, LLGL2, LCE5A, CRCT1, SNX27, OR6K2, OR6K6, OR6N1,
OR6N2, LCE4A, LCE2A, LCE1F, KPRP, CHMP6, C2orf66, GTF3C3, LOC100130452, SPRR3, SPRR4, SPRR1A, LCE6A, SMCP, IVL, SPRR1B, SPRR2E, SPRR2D, SPRR2A, SPRR2B, LCE1B, LCE1A, CD1D, CD1E, OR6P1,
PEAR1, NTRK1, OR10Z1, OR10X1, OR10R2, OR10T2, OR10K1, CCT3, MRPS21, NABP1, ANKAR, NAB1, AKAP19, FSCN2, ACTG1, RAB11FIP5, CACNG1, LOC728989, NUDT17, PIAS3, POLR3C, CD160, REL-DT, REL, PAPOLG,
PUS10, SNAPIN, GPHRA, FDXR, CDR2L, HID1, GRIN2C, OTOP2, USH1G, NAT9, MIR3615, NHERF1, CD300LF, MIR4739, ENPP7, MEF2D, IQGAP3, PMF1, PMF1-BGLAP, KCTD2, BAIAP2-DT, SPHK1, AANAT, RHBDF2, PRPSAP1,
UBALD2, SGSH, SNORD1A, SNORD1B, SNORD1C, SNHG16, GAA, CARD14, CBX8, JPT1, SLC16A5, FBF1, OR6K3, RORC, MNDA, ZNF490, GJA5, CCDC150, LCE2B, CFAP36, OSGEPL1, SNRNP27, SNRPG, PSMD12, EMX1,
SPR, SFXN5, LBX2, PCGF1, TLX2, LBX2-AS1, DGUOK, WBP1, AUP1, MTHFD2, DQX1, MOGS, TTC31, LOXL3, CCDC142, MRPL53, DOK1, HTRA2, TET3, INO80B-WBP1, INO80B, MOB1A, BOLA3-DT, NFU1, LOC100133920,
CLEC4F, FIGLA, MPHOSPH10, PAIP2B, CCT7, SMYD5, NOTO, PRADC1, FBXO41, STAMBP, C2orf78, DUSP11, ACTG2, TPRKB, NOL11, SNORA38B, NDUFAF8, TEPSIN, C17orf58, CACNG4, KPNA2, SPTA1, NAT8B, TSPAN10, PDE6G,
OXLD1, CCDC137, NPLOC4, WDR75, BCL11A, MIR4432, PDZK1, TGFA, ANKRD35, RNF115, TIMCC, ANKRD53, VAX2, OR7E91P, TEX261, CD207, USP34, CHRNB2, ATP5PD, MRPL58, OTOP3, FADS6, MIR561, SLC38A12, RAB37,
ZSWIM2, MRPL45P2, BOLL, GKN2, BMP10, ENDOV, MIR4730, NPEPPS, FOXJ1, UBE2O, MXRA7, PRCD, CYGB, SLC26A11, CBX2, POGK, ILDR2, TADA1, MAEL, TRIM47, TRIM65, MRPL38, MIR338, MIR1250, MIR657,
MIR3065, EVPL, ZACN, CDK3, GALR2, DCTN1, DCTN1-AS1, GRB2, C2orf81, WDR54, RTKN, SMIM5, RECQL5, MYO1B, ERLN, BCL9, RGS4, RGS5, IFI16, AIM2, RAB1A, SLC1A4, LOC1720, LGALSL, MIR4434,
LOC339807, CFAP126, MPZ, SDHC, LRIG1, KRTCAP2, MIR92B, MUC1, THBS3, MTX1, TRIM46, PMVK, CKS1B, MIR4258, PYGO2, PBXIP1, SHC1, ZBTB7B, ADAM15, DCST1, EFNA4, EFNA3, LOC100505666, DCST2, PPP4R3B,
MIR3682, MIR3126, SYNGR2, TK1, AFMID, IL40, SOCS3, BIRC5, TMEM235, C2orf42, ZNF638, TIA1, CYP26B1, PCBP1-AS1, PCBP1, LINC01816, MIR217, MIR216B, MIR216A, MXD1, ASPRV1, PCYOX1, MIR5000, SLC4A5, HK2,
M1AP, SEMA4F, BOLA3, ENGASE, GMCL1, EGR4, NAT8, HELZ, ALMS1, CEP131, BPTF, GCFC2, ARL16, STK17B, COMMD1, SCARNA16, SNHG20, EXOC7, ATP6V1B1, NAGK, FMO9P, SHE, UBE2Q1, TDRD10, TFPI,
GULP1, LCE2C, PCGEM1, NPTX1, SLC25A44, SEMA4A, LOC100294362, MIR4654, C1orf226, SPATA46, UHMK1, MIR556, HSD17B7, RNF157-AS1, PYHIN1, RNF157, LCE1C, RPL31P11, FCRLB, DUSP12, FCRLA, GPA33, STYXL2, H3-3B, SSR2,
UNC13D, TEN1-CDK3, ACOX1, TEN1, MIR635, WIPI1, SAP30BP, NUF2, FBXO48, LOC440461, LOC100505795, LOC100272216, PVALEF, LOC440700, IMMP2L, CADM3-AS1, ACKR1, CADM3, OR10J1, LOC644838, OR10J3, ETAA1, CRP, VSIG8, DUSP23,
CFAP45, C1D, LINC01133, GPRC5C, CD300A, MEIS1-AS3, GTF2H2C, GTF2H2C_2, LOC400958, CEP68, SERTAD2, MYL4, SNORA36C, MIR3658, PNPT1, FCER1G, TOMM40L, MIR5187, APOA2, ADAMTS4, NDUFS2, NR1I3, PCP4L1, NIT1, KLHDC9,
B4GALT3, PFDN2, UFC1, ARHGAP30, USF1, NECTIN4, DEDD, USP21, PPOX, TSTD1, FLJ45079, LENEP, FLAD1, EFNA1, AMZ2, GPR75, PRORSD1P, ANTXR1, CCDC190, GLS, TMC6, TMC8, TNRC6C, FAM78B, MIR921,
MIR4264, REG1CP, REG3A, GFPT1, CD300LB, GPR142, BTBD17, FAM171B, SCARNA4, SNORA80E, RXFP4, RIT1, KHDC4, ARHGEF2, PPP1R27, GCGR, P4HB, MCRIP1, SLC25A10, MRPL12, HGS, NF1, EVA1A, NBPF14, ADAR,
ANKRD44, LCE3E, OLFML2B, SH2D1B, FDPS, CLK2, ENTREP3, SCAMP3, RUSC1, RUSC1-AS1, MIR555, QRICH2, POU2F1, MFSD11, MDH1, MIR4738, UNK, RAB25, LAMTOR2, MEX3A, UBQLN4, WBP2, CASQ1, NHLH1, DCAF8,
SUMO1P3, PEA15, ATP1A2, SRP68, KCNJ10, PIGM, RPL23AP32, PLEK, PELI1, LMX1A, APLF, DNAI2, TMCO1, GBA1, OR10J5, APCS, FCRL6, IGSF9, TAGLN2, RPS27A, CNRIP1, PNO1, KPLCE, MIR4778, ITLN2,
ITLN1, SATB2-AS1, CLHC1, LY9, SLAMF7, AFTPH, OR6Y1, AAK1, NCSTN, RPRML, MIR5089, GOSR2, F11R, DPM3, SLC50A1, ERLEC1, ACTR2, LGALS3BP, CANT1, OR4F5, STAT4, SYT11, C1QTNF1-AS1, C1QTNF1, SSTR2,
COG1, VCF1, EFEMP1, GUSBP3, ASB3, CCDC88A, TIMP2, CEP295NL, ANXA4, UGP2, SLC38A10, KIF19, CD300LD-AS1, CD300LD, GON4L, ALYREF, ARHGDIA, ANAPC11, SLC39A10, POU5F1P4, EFCAB13, CAVIN2, ITGB3, PKLR, HCN3,
TMEFF2, GKN1, UAP1, DYSF, ASH1L-AS1, ZC3H15, LINC00624, GALK1, SATB2, LMNA, SLAMF6, CD84, PEX19, IGSF8, KCNJ9, CDC27, MYO15B, ATF6, MGC16275, RPL38, GBA1LP, FCER1A, SNHG28, SLAMF8, DNAAF10,
MTIF2, PPP3R1, LOC100507140, MAIP1, LRRTM1, COPA, CFLAR-AS1, BZW1, ARNT, LINC00674, KCNN3, SLC16A6, CHAC2, USP36, LOC100507351, CACNA1C, HYCC2, GPR75-ASB3, COX7A2L, CPSF4L, MTNAP1, MAFG, SIRT7, PYCR1, MAFG-AS1,
PCYT2, NPB, MYADML2, YY1AP1, CFLAR, LINC00511, PGS1, MTA3, HAAO, OXER1, PSME4, LCE3D, ASH1L, ARHGAP25, FSIP2, MSTO1, ITGB4, SLAMF1, MEIS1, AOX1, TYW5, ORC2, NDUFB3, KCNG3, LOC388942,
LINC02898, PKDCC, EXOC6B, POLE4, REG1B, NOTUM, CASP10, RNF213, ITGAV, ALMS1P1, FANCL, LINC01126, ZFP36L2, VPS54, S100A9, CALCRL, VANGL2, RXRG, LINC00309, TTYH2, ALDH9A1, MCEE, KCTD18, SGO2, C2orf69,
HEXIM1, HEXIM2, NIF3L1, CLK1, PPIL3, SPATS2L, AOX2P, C1QL1, ARSG, HSPA6, CDC42EP4, FCGR2A, REG3G, ASPSCR1, STRA13, CD300E, HECW2, PXN-AS1, INTS3, PXN, PLA2G1B, SIRT4, KIRREL1, HIGD1B, BICDL1,
SLAMF9, MIR4316, CCDC85A, CARF, WDR12, LOC400620, ACBD4, RTN4, TMEM237, DCXR, GPS1, DUS1L, RAC3, LRRC45, RPLP0, RAB35, CRYGB, CRYGC, CRYGD, CASP8, VRK2, RFC5, MIR1178, PRKAB1, CHL1,
DYNC2LI1, MSI1, RPL6, PLEKHM3, GFAP, DNAAF19, FAM27C, GJC1, LRRC52, EFTUD2, LHCGR, STON1, KIF18B, FOXN2, DDR2, PEBP1, PPP1R21, MGST3, PBX1, NOS1AP, STRADB, MAGEA8, TRAK2, FAM117B, OAS1,
ICA1L, NMT1, DCAKD, IDH1-AS1, IDH1, CFAP73, SLC8B1, DDX54, RITA1, DRC10, TPCN1, ADAM11, LHX5, RFNG, MIR4498, CRYGA, SDSL, SDS, SEC14L1, WSB2, HRK, RPE, ABCG5, COX6A1, TRIAP1,
GATC, SRSF9, DYNLL1, NRAV, MIR4472-2, CCNYL1, MIR4775, FZD5, METTL21A, PROKR1, LOC400794, HNF1A-AS1, HNF1A, SNORD11, SNORD70, SNORD11B, VSIG10, NOP58, SIX3, LINC01121, SIX2, ACADS, MIR4700, UNC119B, MLEC,
NAA25, ERP29, TMEM116, TRAFD1, CD28, LOC200726, ADAM23, RASAL1, MIR2114, SUDS3, CD244, EOLA2-DT, OAS3, DTX1, RPH3A, OAS2, PLBD2, CYTH1, CD300LG, SOST, DUSP3, FZD7, CFAP97D1, CDK15, CAMKK2,
CATSPERT, MYL1, LRPPRC, HSPB8, POP5, RNF10, MAP1LC3B2, LINC00173, PHETA1, TRIM16, TMEM247, LINC01118, ATP6V1E2, CRIPT, RHOQ, PIGF, CALM2, MCFD2, ADAM1A, OASL, FBXO21, BAIAP2, CABP1, CTLA4, PPY,
MPP2, FAM215A, EEF1B2, SNORA41, SNORD51, MIR3130-1, MIR3130-2, EOLA1-DT, EOLA1, EOLA2, FTCDNL1, FLACC1, ALS2, SPRED2, DHX8, ETV4, DBF4B, MPP3, MEOX1, TMEM101, NAGS, MPP4, TBL1X, SNAR-H, P2RX4,
LOC100507443, TMEM233, C2orf80, USP30-AS1, ABCG8, MAP2, PLEKHH2, ACADL, CREB1, COQ5, SPRING1, CUX2, SH2B3, STPG4, LINC01119, HECTD4, MSH6, MAPKAPK5-AS1, FBXO11, ALDH2, LINC01122, NOS1, ICOS, TBX3, SPPL3,
PTPN11, CYP20A1, NDUFS1, PYY, GCSHP3, CMKLR2, MDH1B, FASTKD2, SUMO1, TCTN2, RAN, PEMT, PPIAL4E, MEIOC, CCDC43, ITGA2B, MIR2117, ALKBH2, EML4, ADD2, HDAC5, G6PC3, LSM12, ANAPC5, GCN1,
FAM27B, KANSL1L, LANCL1, CCDC60, P2RX7, PTH2R, USP30, MIR620, PIKFYVE, LINC00934, UBTF, TMUB2, ATXN7L3, MYL2, VHRT, ASB16-AS1, ASB16, SOCS5, EPCAM, MIR559, MAPKAPK5, C12orf43, SNRNP35, RILPL1, MIR3908,
RILPL2, TMED2, DDX55, KMT5A, CD48, PTGER4P2-CDK2AP2P2, RPTOR, RNFT2, TBX5, TBX5-AS1, INO80D, NRP2, ZDBF2, TMEM185A, MAGEA11, STX2, SPTBN1, STAT1, FOXN4, FBXW8, UNG, KCTD10, HROB, LINC00869, ARL4D,
FZD2, MRPL19, SVOP, DAO, CPO, GRN, SLC25A39, FAM171A2, LINC00469, RUNDC3A, AQP7P1, SLC4A1, MIR4304, ARL6IP4, OGFOD2, ACAD10, CDK2AP1, MTRFR, MIR2355, EIF2B1, PPP1CC, RAPH1, ABI2, ATP6V0A2, GPATCH8,
PGAP1, MLXIP, MMAB, UBE3B, MGAT5B, HVCN1, TCTN1, DNAH17, FICD, ISCU, SART3, CPS1, CORO1C, SELPLG, TMEM119, UNC80, CPS1-IT1, CCDC63, KCNK12, BRAP, MGAM, GIT2, PITPNM2, LOC100507091, MPHOSPH9,
PAH, LINC00485, ATIC, FN1, ANAPC7, RAD9B, ARPC3, ATP2A2, GPN3, VPS29, FAM216A, MORN3, PLCD3, GNPTAB, IFT81, LINC01257, EML6, FOXD4L5, C12orf76, ANKRD13A, REG1A, MVK, PITPNC1, DIABLO, ASCL1,
B3GNT4, VPS33A, PPTC7, MIR4497, APPL2, FAM222A, FAM222A-AS1, NOPCHAP1, ORAI1, SSH1, RNF34, SETD1B, LINC01089, TMEM263, CRY1, RIC8B, TCHP, PSMD9, MED13L, NEGR1, SBNO1, DRAM1, GTF2H3, SYCP3
